Organism: Candida albicans SC5314
Source: Gene Ontology annotations
Aspect: molecular function
Evidence codes: IBA biological aspect of ancestor

Genes annotated directly (1):
- GPI8: enables, IBA

GO term: GPI-anchor transamidase activity
Catalysis of the formation of the linkage between a protein and a glycosylphosphatidylinositol anchor. The reaction probably occurs by subjecting a peptide bond to nucleophilic attack by the amino group of ethanolamine-GPI, transferring the protein from a signal peptide to the GPI anchor.
Identifier: GO:0003923
Parent terms: is a cysteine-type endopeptidase activity; is a transferase activity, transferring nitrogenous groups
